aminophospholipid transport
Gallus gallus, Gene Ontology annotations

The directed movement of aminophospholipids into, out of or within a cell, or between cells, by means of some agent such as a transporter or pore. Aminophospholipids contain phosphoric acid as a mono- or diester and an amino (NH2) group.

Identifier: GO:0015917
Parent terms: is a phospholipid transport; is a nitrogen compound transport
Child terms with annotated genes: aminophospholipid translocation (4)
Aspect: biological process
Evidence codes: IEA electronic annotation

Genes annotated directly (3):
- SCARB2 (scavenger receptor class B member 2): involved in, IEA
- CDC50A (cell division cycle 50 P4-ATPase accessory subunit A): involved in, IEA
- ATP8B1 (ATPase phospholipid transporting 8B1): involved in, IEA

Further genes annotated to more specific terms (2):
- ATP8A1 (ATPase phospholipid transporting 8A1)
- ATP11A (ATPase phospholipid transporting 11A)
